Lipomyces kononenkoae: curated Gene Ontology annotations
Source: UniProt-GOA
Evidence codes: EXP inferred from experiment

alpha-amylase activity (molecular function, GO:0004556)
- LKA1 (Alpha-amylase 1): enables, EXP PMID:8529895; enables, EXP PMID:8593683

extracellular region (cellular component, GO:0005576)
- LKA1: located in, EXP PMID:8593683; located in, EXP PMID:8529895
